ML085
Homo sapiens, Probes & Drugs

Targets (11):
- POLB (DNA polymerase beta): biochemical pActivity 4.7
- FBXO3 (F-box protein 3): biochemical pActivity 5.28
- RECQL (RecQ like helicase): biochemical pActivity 4.75
- LAP (Laryngeal adductor paralysis): biochemical pActivity 4.64
- FTL (ferritin light chain): biochemical pActivity 5.0
- KDM4E (lysine demethylase 4E): biochemical pActivity 5.0
- GAA (alpha glucosidase): biochemical pActivity 4.75
- ALPG (alkaline phosphatase, germ cell): biochemical pActivity 5.58
- MAPT (microtubule associated protein tau): biochemical pActivity 4.7
- ALPL (alkaline phosphatase, biomineralization associated): biochemical pActivity 4.35
- ALOX15 (arachidonate 15-lipoxygenase): biochemical pActivity 4.8
